Organism: Homo sapiens
Source: Enrichr library DisGeNET
Set type: genes associated with a disease
Resource: https://www.disgenet.org

Genes (16):
PORCN, TP63, HOXD@, WNT10B, DYNC1I1, SEM1, CKAP4, EEC1, HPRT1, UVRAG, DLX5, GLI2, RPE65, RANGAP1, SHFM3, HTC2

Gene list: Split foot
